GO term: CCR6 chemokine receptor binding
Species: Mus musculus
Database: Gene Ontology annotations
Description: Binding to a CCR6 chemokine receptor.
Identifier: GO:0031731
Synonyms: LARC receptor binding
Parent terms: is a CCR chemokine receptor binding
Aspect: molecular function
Evidence codes: IBA biological aspect of ancestor; IDA direct assay; IEA electronic annotation; ISO sequence orthology; ISS sequence or structural similarity

Genes annotated directly (3):
- Ccl20 (C-C motif chemokine ligand 20): enables, IDA PMID:20068036; IEA; ISO
- Defb1 (defensin beta 1): enables, ISS; IBA; ISO
- Defb4 (defensin beta 4): enables, IDA PMID:20068036; IBA; ISO

Genes annotated directly: enables, IBA (10):
- Defb9 (defensin beta 9)
- Defb33 (defensin beta 33)
- Defb2 (defensin beta 2)
- Defb11 (defensin beta 11)
- Defb40 (defensin beta 40)
- Defb37 (defensin beta 37)
- Defb14 (defensin beta 14)
- Defb38 (defensin beta 38)
- Defb39 (defensin beta 39)
- Defb10 (defensin beta 10)

Genes annotated directly: enables, IBA; ISO (5):
Defb8, Defb3, Defb5, Defb7, Defb6
